Gene set: GOBP_LOCOMOTION_INVOLVED_IN_LOCOMOTORY_BEHAVIOR
Species: Mus musculus
Database: MSigDB 2026.2.Mm, GO biological process
Description: locomotion involved in locomotory behavior
Exact source: GO:0031987

Members (22):
Vps35, Ghsr, Drd3, Mecp2, Cartpt, Fzd4, Gad1, Rcan1, Slc25a46, Drd2, Dbn1, Cln6, Adgrl3, Rcan2, Gla, Gria1, Gpr37, Pnoc, Nts, Myo5a, Arrdc3, Ppp3cb
